Organism: Homo sapiens
Source: Probes & Drugs

Targets (5):
- ALDH1A1 (aldehyde dehydrogenase 1 family member A1): biochemical pActivity 4.4
- HSD17B10 (hydroxysteroid 17-beta dehydrogenase 10): biochemical pActivity 4.5
- POLB (DNA polymerase beta): biochemical pActivity 4.1
- KDM4E (lysine demethylase 4E): biochemical pActivity 4.55
- FFP: biochemical pActivity 4.3

Compound: WAY-385397
